Organism: Gallus gallus
Source: Gene Ontology annotations
Aspect: molecular function
Evidence codes: IBA biological aspect of ancestor; IEA electronic annotation

Genes annotated directly (2):
- FLT4 (fms related tyrosine kinase 4): enables, IBA; IEA
- NRP2 (neuropilin 2): enables, IEA

Genes annotated directly: enables, IEA; IBA (4):
- NRP1 (neuropilin 1)
- VEGFRKDRL
- KDR (kinase insert domain receptor)
- FLT1 (fms related receptor tyrosine kinase 1)

GO term: vascular endothelial growth factor receptor activity
Combining with a vascular endothelial growth factor (VEGF) receptor ligand and transmitting the signal across the plasma membrane to initiate a change in cell activity.
Identifier: GO:0005021
Synonyms: vascular endothelial growth factor E-activated receptor activity; vascular endothelial growth factor-activated receptor activity; VEGF receptor activity; VEGF-activated receptor activity; VEGFR activity
Parent terms: is a transmembrane receptor protein tyrosine kinase activity
